bradyopsia 2
Rattus norvegicus, Rat Genome Database disease ontology annotations

A braydopsia that has material basis in homozygous mutation in the RGS9BP gene on chromosome 19q13.

Identifier: DOID:0070364
Synonyms: PERRS2; prolonged electroretinal response suppression-2; RGS9BP-RELATED DISORDERS
Parent terms: is a bradyopsia
Evidence codes: ISO sequence orthology

Genes annotated directly (1):
- Rgs9bp (regulator of G protein signaling 9 binding protein): ISO from OMIM; ISO from ClinVar PMID:25741868
